# fibroma

Organism: Homo sapiens
Source: DisGeNET, all sources
Class: Neoplastic Process

Score 0.3 or more (2):
GRM1, ANTXR2

Score 0.1 to 0.3 (4):
BRF1, CDC73, FLNA, PDGFRB

Score below 0.1, mostly text-mined (24):
- FOXL2 (forkhead box L2)
- VIM (vimentin)
- ACTB (actin beta)
- APC (APC regulator of Wnt signaling pathway)
- APOD (apolipoprotein D)
- BRAF (B-Raf proto-oncogene, serine/threonine kinase)
- CD34 (CD34 molecule)
- CTNNB1 (catenin beta 1)
- ERG (ETS transcription factor ERG)
- MTOR (mechanistic target of rapamycin kinase)
- TNC (tenascin C)
- MDM2 (MDM2 proto-oncogene)
- MT1A (metallothionein 1A)
- NTRK1 (neurotrophic receptor tyrosine kinase 1)
- PTCH1 (patched 1)
- RET (ret proto-oncogene)
- S100A1 (S100 calcium binding protein A1)
- S100B (S100 calcium binding protein B)
- CCL2 (C-C motif chemokine ligand 2)
- STAT6 (signal transducer and activator of transcription 6)
- STK11 (serine/threonine kinase 11)
- SATB2 (SATB homeobox 2)
- SUFU (SUFU negative regulator of hedgehog signaling)
- HRPT3 (Hyperparathyroidism 3)

UMLS: C0016045
